microRNA set: 22282338
Species: Homo sapiens
Database: miEAA, miRBase Pubmed precursor

microRNAs (27):
- hsa-mir-216a
- hsa-mir-376a-2
- hsa-mir-376b
- hsa-mir-376c
- hsa-mir-381
- hsa-mir-495
- hsa-mir-503
- hsa-mir-6068
- hsa-mir-6069
- hsa-mir-6070
- hsa-mir-6071
- hsa-mir-6072
- hsa-mir-6073
- hsa-mir-6074
- hsa-mir-6075
- hsa-mir-6076
- hsa-mir-6077
- hsa-mir-6078
- hsa-mir-6079
- hsa-mir-6080
- hsa-mir-6081
- hsa-mir-6082
- hsa-mir-6083
- hsa-mir-6084
- hsa-mir-6085
- hsa-mir-758
- hsa-mir-98
